Neuron Projection Fasciculation (GO:0106030)
Homo sapiens, Enrichr library GO Biological Process 2026

Set type: genes annotated to a Gene Ontology biological process
Resource: http://www.geneontology.org/

Genes (13):
- AMIGO1 (adhesion molecule with Ig like domain 1)
- ARHGAP35 (Rho GTPase activating protein 35)
- CDK5R1 (cyclin dependent kinase 5 regulatory subunit 1)
- CNTN4 (contactin 4)
- CRTAC1 (cartilage acidic protein 1)
- EFNA5 (ephrin A5)
- EPHA4 (EPH receptor A4)
- EPHA5 (EPH receptor A5)
- EPHB2 (EPH receptor B2)
- EPHB3 (EPH receptor B3)
- NRCAM (neuronal cell adhesion molecule)
- RTN4 (reticulon 4)
- SEMA5A (semaphorin 5A)
